# alpha DNA polymerase:primase complex

Organism: Canis lupus familiaris
Source: Gene Ontology annotations
Aspect: cellular component
Evidence codes: IBA biological aspect of ancestor; IEA electronic annotation

A complex of four polypeptides, comprising large and small DNA polymerase alpha subunits and two primase subunits, which are capable of catalyzing the synthesis of an RNA primer on the lagging strand of replicating DNA and the subsequent synthesis of a small stretch of DNA. The smaller of the two primase subunits alone can catalyze oligoribonucleotide synthesis.

Genes annotated directly (5):
- POLA1 (DNA polymerase alpha 1, catalytic subunit): part of, IBA; IEA
- POLA2 (DNA polymerase alpha 2, accessory subunit): part of, IEA
- PRIM1 (DNA primase subunit 1): part of, IBA; IEA
- PRIM2 (DNA primase subunit 2): part of, IBA; IEA
- TWNK (twinkle mtDNA helicase): part of, IEA

Identifier: GO:0005658
Synonyms: DNA polymerase alpha:primase complex; heterotetrameric polymerase alpha holoenzyme
Parent terms: is a DNA polymerase complex; is a nuclear DNA-directed RNA polymerase complex; part of nuclear replisome
